# leukemia

Organism: Homo sapiens
Source: Harmonizome dataset HPO Gene-Disease Associations
Set type: phenotype
Association: gene-phenotype associations by mapping disease genes to disease phenotypes
Measurement: association by data aggregation

A cancer that affects the blood or bone marrow characterized by an abnormal proliferation of blood cells.. A progressive, malignant disease of the blood-forming organs, characterized by distorted proliferation and development of leukocytes and their precursors in the blood and bone marrow. Leukemias were originally termed acute or chronic based on life expectancy but now are classified according to cellular maturity. Acute leukemias consist of predominately immature cells; chronic leukemias are composed of more mature cells. (From The Merck Manual, 2006)|A malignant (clonal) hematologic disorder, involving hematopoietic stem cells and characterized by the presence of primitive or atypical myeloid or lymphoid cells in the bone marrow and the blood. Leukemias are classified as acute or chronic based on the degree of cellular differentiation and the predominant cell type present. Leukemia is usually associated with anemia, fever, hemorrhagic episodes, and splenomegaly. Common leukemias include acute myeloid leukemia, chronic myelogenous leukemia, acute lymphoblastic or precursor lymphoblastic leukemia, and chronic lymphocytic leukemia. Treatment is vital to patient survival; untreated, the natural course of acute leukemias is normally measured in weeks or months, while that of chronic leukemias is more often measured in months or years. (Experimental Factor Ontology, EFO_0000565)

Genes (99):
- DKC1 (dyskerin pseudouridine synthase 1)
- RB1 (RB transcriptional corepressor 1)
- NRAS (NRAS proto-oncogene, GTPase)
- RPS19 (ribosomal protein S19)
- ATRX (ATRX chromatin remodeler)
- HAX1 (HCLS1 associated protein X-1)
- FLT3 (fms related receptor tyrosine kinase 3)
- TP53 (tumor protein p53)
- GFI1 (growth factor independent 1 transcriptional repressor)
- RPS29 (ribosomal protein S29)
- KIT (KIT proto-oncogene, receptor tyrosine kinase)
- BCR (BCR activator of RhoGEF and GTPase)
- PIK3CA (phosphatidylinositol-4,5-bisphosphate 3-kinase catalytic subunit alpha)
- NSD1 (nuclear receptor binding SET domain protein 1)
- GMPS (guanosine monophosphate synthase)
- TYROBP (transmembrane immune signaling adaptor TYROBP)
- CALR (calreticulin)
- CEP57 (centrosomal protein 57)
- MYD88 (MYD88 innate immune signal transduction adaptor)
- RPL15 (ribosomal protein L15)
- ARHGEF12 (Rho guanine nucleotide exchange factor 12)
- ABL1 (ABL proto-oncogene 1, non-receptor tyrosine kinase)
- ATM (ATM serine/threonine kinase)
- FANCA (FA complementation group A)
- BCL3 (BCL3 transcription coactivator)
- PDGFRB (platelet derived growth factor receptor beta)
- RARA (retinoic acid receptor alpha)
- PICALM (phosphatidylinositol binding clathrin assembly protein)
- EVC (EvC ciliary complex subunit 1)
- MLLT10 (MLLT10 histone lysine methyltransferase DOT1L cofactor)
- BAX (BCL2 associated X, apoptosis regulator)
- RAF1 (Raf-1 proto-oncogene, serine/threonine kinase)
- RPL11 (ribosomal protein L11)
- NBN (nibrin)
- NSD3 (nuclear receptor binding SET domain protein 3)
- FANCG (FA complementation group G)
- FANCC (FA complementation group C)
- LIG4 (DNA ligase 4)
- SBDS (SBDS ribosome maturation factor)
- BRAF (B-Raf proto-oncogene, serine/threonine kinase)
- ELANE (elastase, neutrophil expressed)
- SH2B3 (SH2B adaptor protein 3)
- LPP (LIM domain containing preferred translocation partner in lipoma)
- STS (steroid sulfatase)
- RPS7 (ribosomal protein S7)
- PBX1 (PBX homeobox 1)
- CEBPA (CCAAT enhancer binding protein alpha)
- NF1 (neurofibromin 1)
- PDGFRA (platelet derived growth factor receptor alpha)
- RPL5 (ribosomal protein L5)
- CBFB (core-binding factor subunit beta)
- RPL35A (ribosomal protein L35a)
- MSH6 (mutS homolog 6)
- WAS (WASP actin nucleation promoting factor)
- SH3GL1 (SH3 domain containing GRB2 like 1, endophilin A2)
- POLA1 (DNA polymerase alpha 1, catalytic subunit)
- NPM1 (nucleophosmin 1)
- SCN9A (sodium voltage-gated channel alpha subunit 9)
- RPS10 (ribosomal protein S10)
- PMS2 (PMS1 homolog 2, mismatch repair system component)
- MLH1 (mutL homolog 1)
- RUNX1 (RUNX family transcription factor 1)
- TREM2 (triggering receptor expressed on myeloid cells 2)
- GATA2 (GATA binding protein 2)
- CHEK2 (checkpoint kinase 2)
- CES1 (carboxylesterase 1)
- RPL26 (ribosomal protein L26)
- MLF1 (myeloid leukemia factor 1)
- PIGL (phosphatidylinositol glycan anchor biosynthesis class L)
- PTPN11 (protein tyrosine phosphatase non-receptor type 11)
- TLX1 (T cell leukemia homeobox 1)
- RPS17 (ribosomal protein S17)
- FANCD2 (FA complementation group D2)
- FANCE (FA complementation group E)
- KMT2A (lysine methyltransferase 2A)
- NUP214 (nucleoporin 214)
- GATA1 (GATA binding protein 1)
- WIPF1 (WAS/WASL interacting protein family member 1)
- BUB1B (BUB1 mitotic checkpoint serine/threonine kinase B)
- MPL (MPL proto-oncogene, thrombopoietin receptor)
- BUB1 (BUB1 mitotic checkpoint serine/threonine kinase)
- ARHGAP26 (Rho GTPase activating protein 26)
- LYL1 (LYL1 basic helix-loop-helix family member)
- IGHV4-34 (immunoglobulin heavy variable 4-34)
- JAK2 (Janus kinase 2)
- MSH2 (mutS homolog 2)
- MYB (MYB proto-oncogene, transcription factor)
- MDM2 (MDM2 proto-oncogene)
- RPS24 (ribosomal protein S24)
- RPS26 (ribosomal protein S26)
- BUB3 (BUB3 mitotic checkpoint protein)
- BLM (BLM RecQ like helicase)
- EVC2 (EvC ciliary complex subunit 2)
- THPO (thrombopoietin)
- TET2 (tet methylcytosine dioxygenase 2)
- KRAS (KRas proto-oncogene, GTPase)
- BRCA2 (BRCA2 DNA repair associated)
- ETV6 (ETS variant transcription factor 6)
- CBL (Cbl proto-oncogene)

Link: http://compbio.charite.de/hpoweb/showterm?id=HP:0001909
